# Leber congenital amaurosis 19

Organism: Homo sapiens
Source: GenCC gene-disease validity submissions

Genes (1):
- USP45 (ubiquitin specific peptidase 45): limited (unknown, Labcorp Genetics (formerly Invitae)) PMID:30573563; strong (autosomal recessive, G2P) PMID:30573563; strong (autosomal recessive, PanelApp Australia) PMID:30573563

Identifier: MONDO:0032794
